Organism: Homo sapiens
Source: TransmiR v3, ChIP-seq

Level 1: binding at a predicted promoter (438):
hsa-mir-10400, hsa-mir-3180-4, hsa-mir-596, hsa-mir-4505, hsa-mir-3919, hsa-mir-1205, hsa-mir-4513, hsa-mir-3667, hsa-mir-5684, hsa-mir-548ag-2, hsa-mir-5195, hsa-mir-6724-3, hsa-mir-6127, hsa-mir-4800, hsa-mir-4712, hsa-mir-6821, hsa-mir-4530, hsa-mir-6757, hsa-mir-4636, hsa-mir-11400, hsa-mir-183, hsa-mir-12132, hsa-mir-4492, hsa-mir-6090, hsa-mir-3661,
hsa-mir-22, hsa-mir-3155b, hsa-mir-4669, hsa-mir-7159, hsa-mir-6765, hsa-mir-4746, hsa-mir-337, hsa-mir-1284, hsa-mir-6077, hsa-mir-4515, hsa-mir-568, hsa-mir-6830, hsa-mir-129-2, hsa-mir-11401, hsa-mir-124-1, hsa-mir-21, hsa-mir-4674, hsa-mir-10526, hsa-mir-129-1, hsa-mir-4516, hsa-mir-3678, hsa-mir-4477a, hsa-mir-548at, hsa-mir-4734, hsa-mir-130a,
hsa-mir-4517, hsa-mir-6773, hsa-mir-3937, hsa-mir-200b, hsa-mir-497, hsa-mir-125b-1, hsa-mir-4462, hsa-mir-575, hsa-mir-548h-2, hsa-mir-100, hsa-mir-3649, hsa-mir-7850, hsa-mir-4732, hsa-mir-4435-1, hsa-mir-7-2, hsa-mir-4784, hsa-mir-7160, hsa-mir-1301, hsa-mir-6731, hsa-mir-6529, hsa-mir-3178, hsa-mir-23b, hsa-mir-339, hsa-mir-6863, hsa-mir-6510,
hsa-mir-4442, hsa-mir-200c, hsa-mir-195, hsa-mir-3675, hsa-mir-3674, hsa-mir-4716, hsa-mir-4743, hsa-let-7f-2, hsa-mir-12129, hsa-mir-1265, hsa-mir-4537, hsa-mir-3928, hsa-let-7a-3, hsa-mir-139, hsa-mir-6511a-2, hsa-mir-6080, hsa-mir-4310, hsa-mir-3143, hsa-mir-4659b, hsa-let-7a-2, hsa-mir-502, hsa-mir-2115, hsa-mir-8057, hsa-mir-6796, hsa-mir-4783,
hsa-mir-1184-3, hsa-mir-7155, hsa-mir-361, hsa-mir-1184-2, hsa-mir-1302-7, hsa-mir-6730, hsa-mir-3150b, hsa-mir-4733, hsa-mir-4276, hsa-mir-1234, hsa-mir-2114, hsa-mir-182, hsa-mir-320b-1, hsa-mir-6745, hsa-mir-429, hsa-mir-617, hsa-mir-9986, hsa-mir-3159, hsa-mir-3195, hsa-mir-548f-3, hsa-mir-548ak, hsa-mir-5685, hsa-mir-4708, hsa-mir-3193, hsa-mir-4486,
hsa-mir-9903, hsa-mir-4635, hsa-mir-3913-2, hsa-mir-4265, hsa-mir-4496, hsa-mir-3975, hsa-mir-4280, hsa-mir-3199-1, hsa-mir-4796, hsa-mir-6886, hsa-mir-496, hsa-mir-4304, hsa-mir-3665, hsa-mir-604, hsa-mir-412, hsa-mir-1302-2, hsa-mir-7852, hsa-mir-4665, hsa-mir-6073, hsa-mir-6719, hsa-mir-6716, hsa-mir-369, hsa-mir-5008, hsa-mir-3145, hsa-mir-5696,
hsa-mir-4284, hsa-mir-5700, hsa-mir-3664, hsa-mir-7112, hsa-mir-4421, hsa-mir-7-3, hsa-mir-3945, hsa-mir-409, hsa-mir-6770-2, hsa-mir-4752, hsa-mir-12131, hsa-mir-152, hsa-mir-4425, hsa-mir-6814, hsa-mir-6089-1, hsa-mir-10525, hsa-mir-5010, hsa-mir-4252, hsa-mir-192, hsa-mir-670, hsa-mir-12114, hsa-mir-12128, hsa-mir-12127, hsa-mir-6777, hsa-mir-3622b,
hsa-mir-10392, hsa-mir-1260a, hsa-mir-4266, hsa-mir-144, hsa-mir-6883, hsa-mir-8074, hsa-mir-5004, hsa-mir-27a, hsa-mir-1286, hsa-mir-7114, hsa-mir-6132, hsa-mir-6774, hsa-mir-3925, hsa-mir-7846, hsa-mir-6867, hsa-mir-570, hsa-mir-188, hsa-mir-6791, hsa-mir-4484, hsa-mir-3166, hsa-mir-181b-2, hsa-mir-10398, hsa-mir-181d, hsa-mir-5693, hsa-mir-3190,
hsa-mir-24-2, hsa-mir-4772, hsa-mir-3934, hsa-mir-4437, hsa-mir-12136, hsa-mir-6800, hsa-mir-3186, hsa-mir-1229, hsa-mir-3180-3, hsa-mir-6784, hsa-mir-5692c-2, hsa-mir-5093, hsa-mir-12130, hsa-mir-378i, hsa-mir-4539, hsa-mir-190a, hsa-mir-6513, hsa-mir-500b, hsa-mir-563, hsa-mir-6833, hsa-mir-3180-5, hsa-mir-548u, hsa-mir-3908, hsa-mir-571, hsa-mir-4737,
hsa-mir-12119, hsa-mir-548z, hsa-mir-3927, hsa-mir-320e, hsa-mir-103b-2, hsa-mir-4728, hsa-mir-33b, hsa-mir-8069-1, hsa-mir-6782, hsa-let-7b, hsa-mir-642a, hsa-mir-4536-1, hsa-mir-3191, hsa-mir-34a, hsa-mir-6071, hsa-mir-199a-1, hsa-mir-3134, hsa-mir-660, hsa-mir-4260, hsa-mir-4753, hsa-mir-301b, hsa-mir-6081, hsa-mir-654, hsa-mir-5698, hsa-mir-6887,
hsa-mir-3619, hsa-mir-5571, hsa-mir-7849, hsa-mir-212, hsa-mir-645, hsa-mir-9898, hsa-mir-1538, hsa-mir-4710, hsa-mir-124-3, hsa-mir-4289, hsa-mir-1288, hsa-mir-101-1, hsa-mir-6500, hsa-mir-10397, hsa-mir-338, hsa-mir-548e, hsa-mir-6798, hsa-mir-96, hsa-mir-410, hsa-mir-1914, hsa-mir-181a-2, hsa-mir-135a-1, hsa-mir-335, hsa-mir-23a, hsa-mir-561,
hsa-mir-3174, hsa-mir-618, hsa-mir-4793, hsa-mir-6823, hsa-mir-3197, hsa-mir-1302-10, hsa-mir-10394, hsa-mir-3671, hsa-mir-128-2, hsa-mir-12124, hsa-mir-1185-1, hsa-mir-154, hsa-mir-4487, hsa-mir-5002, hsa-mir-511, hsa-mir-4316, hsa-mir-4700, hsa-mir-4736, hsa-mir-300, hsa-mir-6742, hsa-mir-219a-1, hsa-mir-657, hsa-mir-4497, hsa-mir-3650, hsa-mir-4767,
hsa-mir-3200, hsa-mir-6859-2, hsa-mir-4538, hsa-mir-4418, hsa-mir-181c, hsa-mir-6756, hsa-mir-12133, hsa-mir-3202-2, hsa-mir-1228, hsa-mir-4299, hsa-mir-376a-2, hsa-mir-4683, hsa-mir-4672, hsa-mir-451a, hsa-mir-4531, hsa-mir-4763, hsa-mir-942, hsa-mir-647, hsa-mir-4656, hsa-mir-5188, hsa-mir-3714, hsa-mir-10396a, hsa-mir-656, hsa-mir-377, hsa-mir-548o,
hsa-mir-541, hsa-mir-141, hsa-mir-1910, hsa-mir-582, hsa-mir-3183, hsa-mir-3622a, hsa-mir-12117, hsa-mir-200a, hsa-mir-5191, hsa-mir-1255b-1, hsa-mir-376c, hsa-mir-6828, hsa-mir-4536-2, hsa-mir-12122, hsa-mir-6129, hsa-mir-4758, hsa-mir-4794, hsa-mir-9983, hsa-mir-10393, hsa-mir-146b, hsa-mir-4761, hsa-mir-6083, hsa-mir-6822, hsa-mir-4507, hsa-mir-760,
hsa-mir-6753, hsa-mir-5011, hsa-mir-98, hsa-mir-4802, hsa-mir-4514, hsa-mir-6737, hsa-mir-3918, hsa-mir-5681a, hsa-mir-371a, hsa-mir-3913-1, hsa-mir-665, hsa-mir-5087, hsa-mir-3180-1, hsa-mir-2392, hsa-mir-711, hsa-mir-24-1, hsa-mir-12135, hsa-mir-3124, hsa-mir-4489, hsa-mir-4439, hsa-mir-3180-2, hsa-mir-3188, hsa-mir-372, hsa-mir-6842, hsa-mir-1470,
hsa-mir-2355, hsa-mir-10523, hsa-mir-4508, hsa-mir-938, hsa-mir-500a, hsa-mir-501, hsa-mir-4649, hsa-mir-4660, hsa-mir-5683, hsa-mir-6499, hsa-mir-1250, hsa-mir-373, hsa-mir-1225, hsa-mir-5680, hsa-mir-6785, hsa-mir-578, hsa-mir-1285-2, hsa-mir-5584, hsa-mir-132, hsa-mir-492, hsa-mir-1302-3, hsa-mir-12115, hsa-mir-6829, hsa-mir-8076, hsa-mir-4520-2,
hsa-mir-10522, hsa-mir-27b, hsa-mir-606, hsa-mir-6736, hsa-mir-1179, hsa-mir-4488, hsa-mir-1207, hsa-mir-5703, hsa-mir-4322, hsa-mir-130b, hsa-mir-376a-1, hsa-mir-4420, hsa-mir-138-2, hsa-mir-194-2, hsa-mir-4309, hsa-mir-376b, hsa-mir-3648-2, hsa-mir-1247, hsa-mir-362, hsa-mir-197, hsa-mir-4464, hsa-mir-661, hsa-mir-532, hsa-mir-4257, hsa-mir-9-3,
hsa-mir-4726, hsa-mir-557, hsa-mir-4256, hsa-mir-1199, hsa-mir-1843, hsa-mir-4803, hsa-mir-4645, hsa-mir-1206, hsa-mir-4678, hsa-mir-4469, hsa-mir-629, hsa-mir-4455, hsa-mir-211

Level 2: binding at a promoter supported by high-throughput data (661):
hsa-mir-4506, hsa-mir-3978, hsa-mir-6787, hsa-mir-3680-2, hsa-mir-4470, hsa-mir-3686, hsa-mir-4320, hsa-mir-4295, hsa-mir-4641, hsa-mir-6844, hsa-mir-3620, hsa-mir-32, hsa-mir-103a-2, hsa-mir-3688-2, hsa-mir-3621, hsa-mir-6888, hsa-mir-1293, hsa-mir-939, hsa-mir-664a, hsa-mir-1178, hsa-mir-3909, hsa-mir-4659a, hsa-mir-1291, hsa-mir-3936, hsa-mir-8072,
hsa-mir-4640, hsa-mir-4498, hsa-mir-4485, hsa-mir-6868, hsa-mir-30b, hsa-mir-6835, hsa-mir-6508, hsa-mir-2909, hsa-mir-6862-1, hsa-mir-5090, hsa-mir-6780b, hsa-mir-6754, hsa-mir-3202-1, hsa-mir-6786, hsa-mir-6075, hsa-mir-6797, hsa-mir-3912, hsa-mir-30e, hsa-mir-3652, hsa-mir-4774, hsa-mir-4729, hsa-mir-4748, hsa-mir-3146, hsa-mir-6748, hsa-mir-3609,
hsa-mir-6751, hsa-mir-553, hsa-mir-7854, hsa-mir-6766, hsa-mir-6813, hsa-mir-626, hsa-mir-5687, hsa-mir-6783, hsa-mir-1224, hsa-mir-1281, hsa-mir-4742, hsa-mir-632, hsa-mir-6836, hsa-mir-3179-4, hsa-mir-583, hsa-mir-6861, hsa-mir-3613, hsa-mir-7843, hsa-mir-6856, hsa-mir-548t, hsa-mir-1913, hsa-mir-6804, hsa-mir-607, hsa-mir-2277, hsa-mir-4749,
hsa-mir-3161, hsa-mir-4424, hsa-mir-3158-1, hsa-mir-1271, hsa-mir-2278, hsa-mir-17, hsa-mir-6729, hsa-mir-4681, hsa-mir-5194, hsa-mir-6778, hsa-mir-6862-2, hsa-mir-7106, hsa-mir-148a, hsa-mir-3916, hsa-mir-4434, hsa-mir-6505, hsa-mir-7848, hsa-mir-579, hsa-mir-3127, hsa-mir-548ar, hsa-mir-1257, hsa-mir-6881, hsa-mir-576, hsa-mir-4317, hsa-mir-3121,
hsa-mir-5003, hsa-mir-6512, hsa-mir-922, hsa-mir-1254-1, hsa-mir-1252, hsa-mir-635, hsa-mir-6851, hsa-mir-643, hsa-mir-491, hsa-mir-4639, hsa-mir-548d-1, hsa-mir-4653, hsa-mir-1181, hsa-mir-6165, hsa-mir-885, hsa-mir-4804, hsa-mir-301a, hsa-let-7g, hsa-mir-6805, hsa-mir-564, hsa-mir-613, hsa-mir-3914-2, hsa-mir-455, hsa-mir-3922, hsa-mir-4782,
hsa-mir-155, hsa-mir-107, hsa-mir-1276, hsa-mir-3657, hsa-mir-6769a, hsa-mir-1294, hsa-mir-6732, hsa-mir-4315-2, hsa-mir-4312, hsa-mir-26a-2, hsa-mir-199b, hsa-mir-1307, hsa-mir-1258, hsa-mir-551a, hsa-mir-612, hsa-mir-4632, hsa-mir-7855, hsa-mir-664b, hsa-mir-7111, hsa-mir-619, hsa-mir-5688, hsa-mir-6750, hsa-mir-16-1, hsa-mir-3140, hsa-mir-5697,
hsa-mir-6775, hsa-mir-4315-1, hsa-mir-1273h, hsa-mir-7706, hsa-mir-4663, hsa-mir-1976, hsa-mir-600, hsa-mir-7-1, hsa-let-7f-1, hsa-mir-3943, hsa-mir-16-2, hsa-mir-15b, hsa-mir-1303, hsa-mir-149, hsa-mir-6853, hsa-mir-1182, hsa-mir-4779, hsa-mir-3136, hsa-mir-6762, hsa-mir-4722, hsa-mir-6776, hsa-mir-7976, hsa-mir-3130-2, hsa-mir-1825, hsa-mir-620,
hsa-mir-6772, hsa-mir-6084, hsa-mir-6843, hsa-mir-4480, hsa-mir-4787, hsa-mir-5587, hsa-mir-3192, hsa-mir-640, hsa-mir-4723, hsa-mir-941-4, hsa-mir-4724, hsa-mir-5582, hsa-mir-3910-2, hsa-mir-4459, hsa-mir-6740, hsa-mir-1539, hsa-mir-648, hsa-mir-486-1, hsa-mir-126, hsa-mir-7110, hsa-mir-6837, hsa-mir-4441, hsa-mir-1204, hsa-mir-1343, hsa-mir-4658,
hsa-mir-550a-2, hsa-mir-3162, hsa-mir-7705, hsa-mir-4680, hsa-mir-7161, hsa-mir-378g, hsa-mir-4762, hsa-mir-95, hsa-mir-548o-2, hsa-mir-3653, hsa-mir-6859-3, hsa-mir-611, hsa-mir-6825, hsa-mir-4518, hsa-mir-4453, hsa-mir-4999, hsa-mir-1908, hsa-mir-31, hsa-mir-5787, hsa-mir-6877, hsa-mir-6874, hsa-mir-6769b, hsa-mir-92b, hsa-mir-3135a, hsa-mir-5047,
hsa-mir-6859-1, hsa-mir-4482, hsa-mir-628, hsa-mir-6763, hsa-mir-3944, hsa-mir-623, hsa-mir-378a, hsa-mir-6515, hsa-mir-191, hsa-mir-6818, hsa-mir-7847, hsa-mir-5682, hsa-mir-4512, hsa-mir-6810, hsa-mir-6780a, hsa-mir-3181, hsa-mir-4307, hsa-mir-4458, hsa-mir-15a, hsa-mir-1302-5, hsa-mir-5088, hsa-mir-28, hsa-mir-1292, hsa-mir-3117, hsa-mir-1537,
hsa-mir-5089, hsa-mir-6831, hsa-mir-6735, hsa-mir-3198-1, hsa-mir-591, hsa-mir-4715, hsa-mir-7844, hsa-mir-6733, hsa-mir-346, hsa-mir-6865, hsa-mir-548k, hsa-mir-8055, hsa-mir-1302-11, hsa-mir-6790, hsa-mir-3165, hsa-mir-4727, hsa-mir-340, hsa-mir-7703, hsa-mir-3973, hsa-mir-599, hsa-mir-1249, hsa-mir-186, hsa-mir-3177, hsa-mir-6864, hsa-mir-3163,
hsa-mir-658, hsa-mir-2110, hsa-mir-3176, hsa-mir-1304, hsa-mir-4747, hsa-mir-6890, hsa-mir-941-2, hsa-mir-4633, hsa-mir-548s, hsa-mir-148b, hsa-mir-5581, hsa-mir-1289-1, hsa-mir-630, hsa-mir-1238, hsa-mir-548aw, hsa-mir-6880, hsa-mir-4799, hsa-mir-6726, hsa-mir-4707, hsa-mir-3659, hsa-mir-324, hsa-mir-3960, hsa-mir-4644, hsa-mir-4449, hsa-mir-1248,
hsa-mir-937, hsa-mir-3610, hsa-mir-3605, hsa-mir-933, hsa-mir-3115, hsa-mir-320b-2, hsa-mir-1305, hsa-mir-1184-1, hsa-mir-378d-2, hsa-mir-6879, hsa-mir-425, hsa-mir-5006, hsa-mir-4677, hsa-mir-6734, hsa-mir-6504, hsa-mir-19b-1, hsa-mir-5009, hsa-mir-3612, hsa-mir-4647, hsa-mir-1273c, hsa-mir-378e, hsa-mir-3125, hsa-mir-3153, hsa-mir-6847, hsa-mir-6779,
hsa-mir-365a, hsa-mir-943, hsa-mir-6514, hsa-mir-6869, hsa-mir-6743, hsa-mir-218-1, hsa-mir-3941, hsa-mir-580, hsa-mir-30c-1, hsa-mir-5690, hsa-mir-6079, hsa-mir-593, hsa-mir-3679, hsa-mir-4500, hsa-mir-5189, hsa-mir-6741, hsa-mir-5094, hsa-mir-8085, hsa-mir-3199-2, hsa-mir-639, hsa-mir-708, hsa-mir-603, hsa-mir-562, hsa-mir-7851, hsa-mir-638,
hsa-mir-33a, hsa-mir-4657, hsa-mir-20a, hsa-mir-4457, hsa-mir-6816, hsa-mir-634, hsa-mir-1278, hsa-mir-4766, hsa-mir-6792, hsa-mir-762, hsa-mir-342, hsa-mir-555, hsa-mir-3654, hsa-mir-6755, hsa-mir-4781, hsa-mir-4451, hsa-mir-4306, hsa-mir-3194, hsa-mir-8086, hsa-mir-1180, hsa-mir-4701, hsa-mir-6746, hsa-mir-1302-4, hsa-mir-3122, hsa-mir-4432,
hsa-mir-4795, hsa-mir-6764, hsa-mir-4676, hsa-mir-1285-1, hsa-mir-140, hsa-mir-6875, hsa-mir-5096, hsa-mir-4326, hsa-mir-3651, hsa-mir-1200, hsa-mir-1255b-2, hsa-mir-6846, hsa-mir-4771-2, hsa-mir-484, hsa-mir-548c, hsa-mir-6857, hsa-mir-4725, hsa-mir-4329, hsa-mir-223, hsa-mir-566, hsa-mir-940, hsa-mir-921, hsa-mir-3160-1, hsa-mir-6807, hsa-mir-4285,
hsa-mir-6839, hsa-mir-8075, hsa-mir-1226, hsa-mir-4709, hsa-mir-106b, hsa-mir-3656, hsa-mir-548ac, hsa-mir-193b, hsa-mir-1256, hsa-mir-3607, hsa-mir-641, hsa-mir-4323, hsa-mir-556, hsa-mir-103a-1, hsa-mir-6870, hsa-mir-544b, hsa-mir-365b, hsa-mir-6849, hsa-mir-3120, hsa-mir-4764, hsa-let-7a-1, hsa-mir-3662, hsa-mir-6866, hsa-mir-3680-1, hsa-mir-6885,
hsa-mir-558, hsa-mir-3142, hsa-mir-4422, hsa-mir-4648, hsa-mir-3132, hsa-mir-6768, hsa-mir-6721, hsa-mir-6882, hsa-mir-941-1, hsa-mir-5190, hsa-mir-6799, hsa-mir-581, hsa-mir-625, hsa-mir-215, hsa-mir-29b-2, hsa-mir-6854, hsa-mir-4438, hsa-mir-4730, hsa-mir-590, hsa-mir-6727, hsa-mir-4519, hsa-mir-4526, hsa-mir-3615, hsa-mir-499a, hsa-mir-3128,
hsa-mir-3116-1, hsa-mir-548aa-2, hsa-mir-18a, hsa-mir-1244-1, hsa-mir-4775, hsa-let-7d, hsa-mir-4777, hsa-mir-608, hsa-mir-4281, hsa-mir-6722, hsa-mir-92a-1, hsa-mir-150, hsa-mir-6717, hsa-mir-2467, hsa-mir-1236, hsa-mir-6892, hsa-mir-4452, hsa-mir-4654, hsa-mir-142, hsa-mir-6824, hsa-mir-6739, hsa-mir-3157, hsa-mir-4522, hsa-mir-6812, hsa-mir-6770-3,
hsa-mir-548b, hsa-mir-6808, hsa-mir-4745, hsa-mir-5001, hsa-mir-659, hsa-mir-1277, hsa-mir-6125, hsa-mir-4440, hsa-mir-7107, hsa-mir-93, hsa-mir-2861, hsa-mir-6858, hsa-mir-128-1, hsa-mir-6826, hsa-mir-1322, hsa-mir-877, hsa-mir-210, hsa-mir-4504, hsa-mir-3139, hsa-mir-4642, hsa-mir-3677, hsa-mir-4769, hsa-mir-1273d, hsa-mir-548l, hsa-mir-551b,
hsa-mir-151a, hsa-mir-1231, hsa-mir-616, hsa-mir-4720, hsa-mir-6728, hsa-mir-550a-3, hsa-mir-744, hsa-mir-1296, hsa-mir-548n, hsa-mir-6889, hsa-mir-25, hsa-mir-5586, hsa-mir-3618, hsa-mir-6789, hsa-mir-550a-1, hsa-mir-6511b-2, hsa-mir-3691, hsa-mir-4292, hsa-mir-3138, hsa-mir-3179-1, hsa-mir-4738, hsa-mir-6770-1, hsa-mir-7856, hsa-mir-624, hsa-mir-4714,
hsa-mir-6871, hsa-mir-4445, hsa-mir-3170, hsa-mir-3064, hsa-mir-548v, hsa-mir-6855, hsa-mir-548j, hsa-mir-3155a, hsa-mir-4479, hsa-mir-6793, hsa-mir-4308, hsa-mir-548a-3, hsa-mir-5579, hsa-mir-597, hsa-mir-1227, hsa-mir-6845, hsa-mir-6124, hsa-mir-621, hsa-mir-4751, hsa-mir-4685, hsa-mir-193a, hsa-mir-6819, hsa-mir-4638, hsa-mir-1909, hsa-mir-766,
hsa-mir-3655, hsa-mir-4744, hsa-mir-875, hsa-mir-6133, hsa-mir-4296, hsa-mir-6893, hsa-mir-6506, hsa-mir-6516, hsa-mir-146a, hsa-mir-5695, hsa-mir-3173, hsa-mir-3137, hsa-mir-8066, hsa-mir-3133, hsa-mir-30d, hsa-mir-652, hsa-mir-3692, hsa-mir-4755, hsa-mir-7109, hsa-mir-3942, hsa-mir-4499, hsa-mir-198, hsa-mir-4706, hsa-mir-3150a, hsa-mir-4797,
hsa-mir-601, hsa-mir-6895, hsa-mir-6771, hsa-mir-19a, hsa-mir-6501, hsa-mir-4263, hsa-mir-6838, hsa-mir-1233-2, hsa-mir-6894, hsa-mir-101-2, hsa-mir-4523, hsa-mir-8064, hsa-mir-6852, hsa-mir-29c, hsa-mir-4258, hsa-mir-6803, hsa-mir-6840, hsa-mir-548al, hsa-mir-1183, hsa-mir-4721, hsa-mir-3684, hsa-mir-6511a-1, hsa-mir-554, hsa-mir-4786, hsa-mir-4511,
hsa-mir-6850, hsa-mir-5585, hsa-mir-3614, hsa-mir-194-1, hsa-mir-1233-1, hsa-mir-6509, hsa-mir-454, hsa-mir-6749, hsa-mir-3917, hsa-mir-941-5, hsa-mir-577, hsa-mir-345, hsa-mir-4741, hsa-mir-185, hsa-mir-1266, hsa-mir-5192, hsa-mir-1255a, hsa-mir-4467, hsa-mir-6747, hsa-mir-6759, hsa-mir-4750, hsa-mir-3658, hsa-mir-7974, hsa-mir-6848, hsa-mir-765,
hsa-mir-3611, hsa-mir-761, hsa-mir-5706, hsa-mir-3198-2, hsa-mir-6802, hsa-mir-3154, hsa-mir-4673, hsa-mir-671, hsa-mir-6070, hsa-mir-4688, hsa-mir-4651, hsa-mir-4655, hsa-mir-4668, hsa-mir-7152, hsa-mir-636, hsa-mir-3939, hsa-mir-586, hsa-mir-4448, hsa-mir-650, hsa-mir-6511b-1, hsa-mir-4687, hsa-mir-6767, hsa-mir-5000, hsa-mir-3926-1, hsa-mir-4444-1,
hsa-mir-6832, hsa-mir-4646, hsa-mir-26b, hsa-mir-1306, hsa-mir-941-3, hsa-mir-7150, hsa-mir-6801, hsa-let-7i, hsa-mir-320a, hsa-mir-1289-2, hsa-mir-5091

Transcription factor: TCF3 (transcription factor 3)
